Gene set: RISC complex (GO:0016442)
Species: Caenorhabditis elegans
Database: WormEnrichr library Coexpression Predicted GO Cellular Component 2018
Set type: genes predicted for the term from their co-expression with genes already linked to it

Genes (200):
pold-1, R05D3.12, cra-1, cin-4, mrp-4, pole-1, ubxn-3, top-3B, pitr-1, cul-3, glp-1, rde-12, sdha-2, cpb-3, nprt-1, znfx-1, rpn-1, catp-6, parn-1, copa-1, imb-3, smg-3, dhc-1, rps-4, fars-1,
prde-1, msh-5, K04C2.2, rme-2, cpb-1, met-2, ythc-2, rnp-8, npp-9, chc-1, atad-3, let-711, apc-1, prmt-5, vars-1, vps-35, M116.5, disl-2, pgl-2, T05H10.1, mut-14, cyld-1, clh-5, phka-1, hsp-1,
ppfr-4, nsun-2, clk-2, fbf-2, uba-1, hcp-1, nuo-5, alkb-8, copb-1, mut-7, hrde-1, par-4, zyg-8, sep-1, klp-19, rrf-3, F46B6.6, F26F2.7, Y54E10A.11, parp-1, K02F3.12, eel-1, zfr-1, dro-1, cua-1,
ddl-3, rpn-2, parg-1, cct-7, luc-7L3, ocrl-1, sec-16A.1, vbh-1, ego-1, mre-11, dcaf-1, puf-8, obr-4, hsp-90, morc-1, pad-1, gmps-1, csr-1, cct-8, sec-23, F44E7.4, rpl-11.1, plk-2, glh-1, cct-4,
psme-4, hpo-29, vha-7, npp-15, cgh-1, him-6, Y54E2A.4, ced-3, larp-1, ptc-1, gla-3, rps-3, prg-1, F25G6.9, gld-4, drp-1, acly-2, cye-1, tcer-1, kca-1, copb-2, efa-6, copg-1, wee-1.3, cct-3,
atl-1, hsp-110, xpo-3, msh-2, him-3, mtrf-1L, pph-5, gld-1, glh-2, cand-1, cdc-48.1, rme-8, taf-6.2, smc-4, gop-1, abcf-3, hsp-60, mrpl-45, mars-1, exos-4.2, letm-1, qars-1, sart-3, hsp-6, R06F6.8,
rabx-5, fln-1, smg-1, cct-6, sec-31, agef-1, ntl-2.2, inpp-5K, atp-1, rad-54.L, mppb-1, rde-1, zyg-9, xpd-1, aco-2, acs-4, iars-2, tat-5, mel-28, gtbp-1, dyci-1, ubr-4, dna-2, apc-17, sqv-4,
ppw-1, let-716, lin-41, spd-5, gcn-1, rga-3, W06E11.1, golg-2, smc-6, ivd-1, rtel-1, wrn-1, marc-6, tsn-1, ddx-19, wago-1, dgtr-1, him-1, Y37E3.17, nmy-2, cdc-48.2, ima-2, zim-3, htp-3, erfa-1
